Organism: Homo sapiens
Source: TISSUES (Jensen lab), knowledge channel; confidence from 1 to 5
Aspect: BrendaTissueOBO

Genes annotated directly: confidence 4, UniProtKB-RC (3083):
VPS18, IQSEC1, KDM4A, DGKE, NSD3, CLMN, POLI, CANX, ZNF449, ZSCAN32, ARRDC3, PDGFRA, SLC6A15, LYPLAL1, ABHD10, FKBP4, CCR7, TMEM80, NMUR2, TACSTD2, PRR11, CA4, L2HGDH, KIFAP3, ITPKC,
RPS28, TNFSF10, PSG6, PTPN9, ACKR2, NT5C2, GRIK3, PTGFR, ECHDC3, TRIM62, PSG8, CPD, OLAH, SLC25A3, ENPP1, PPOX, RAP1B, RAD1, RSPO3, FNDC3A, PCYOX1, BRF2, GOLGA5, NUDT8, H2BC13,
SLC2A11, HSD17B12, UBQLN2, SDHA, CDON, PRPF39, RIPOR1, MYH14, PHLPP1, WDR41, POLDIP3, MAN1B1, GJB3, PLEKHA7, DEFB4B, MEAK7, AP5S1, KCNQ5, SSR1, GDF15, MAP2, SOX15, UBE2D3, CNNM4, TMEM106B,
HGF, OAT, HGS, DSCC1, NXF1, CCNDBP1, HNRNPA0, SLC67A1, PKIB, TCEAL1, RAB14, NR2C2AP, GDPD3, DYNLT4, PRKRA, HDDC2, PPP6R2, FIBIN, QSOX1, GDF5, BACH1, CREB3L2, PCMTD2, INSR, DYNC2H1,
EMD, URM1, TMEM205, UBTF, MT1X, TMEM184C, NSUN2, PPP1R13L, TMCO1, PRG2, CHTF18, XPA, NDUFS2, SOS2, ORMDL1, LHX2, FBXL3, QARS, MOV10, TET2, LAMB4, NT5DC3, OR7A17, PHKG2, CCDC120,
SPON2, HSD17B1, TRAM2, INPP5F, ERCC6L2, ADCYAP1R1, RAB17, FDX1, POP7, MTERF1, MECR, CLINT1, RPS2, TBC1D20, PDE4D, TNKS2, CPQ, NAA40, CRISP3, DMTF1, VCAN, ZNF281, VAMP1, GALC, TRPV6,
CDC42, LIMD2, NNAT, GLYR1, EPYC, LAMP1, NEBL, RUSC1, ZZZ3, YEATS2, KDSR, ALPK1, CCPG1, MAP2K5, TRIM43, TMEM176B, ENPEP, FRMD6, CASS4, SLC30A7, PPP1CC, RFC1, ECE1, ASTE1, IL33R,
EIF4E, FSTL1, PRDM16, BRD9, PAPPA2, NF1, MYL12B, NPY4R, RALGDS, CTAG2, LIMS2, SRPRA, PDLIM1, IL1RAP, SLC35F6, IFT43, CHTF8, DKFZP666M039.1-201, SMAD1, RNF170, TAC3, RARG, PSMD6, HPSE, ATP6V0E1,
MED15, ESRP2, WNT6, DHX15, GP1BA, TMLHE, STAP2, EHD2, MEIS1, FN1, IDH1, PTCD1, IL22RA2, MAN1A2, PLEKHA8, PTPA, WASH6P, MYORG, PAICS, CYB5B, PEBP1, YWHAQ, ABI3BP, TPD52L2, NRXN3,
OCM, EXT1, ZGPAT, PTPN6, TRMT2B, PPARD, DUS4L, CAST, COG3, B3GALT1, DHPS, KLF5, CAPG, SNX5, PLCB2, FBN2, POLR2K, ESAM, PFDN5, ZNF462, ASB1, SLC25A46, SAMHD1, MFSD2B, NUDT4,
PLIN3, TMEM39B, PICALM, COL15A1, XPO5, AHR, PRPF18, OCM2, CD274, APLP2, RAB12, P2RY6, SNRNP70, RBM41, ALG2, SNAP47, CPOX, MAGED1, EPM2AIP1, SEC16A, ACER2, TTLL4, WASHC3, SEL1L3, CEBPB,
RTN4, MMP11, PLEKHH2, WDFY2, RPL8, CAVIN1, H4C13, ATOH8, ALKBH4, COL5A1, PDCD6, HSH2D, SARS1, CD300LG, SLC29A2, IL36RN, CUL5, PITX2, BAG3, RAB5A, IFI30, OGFOD2, CGB7, TRPM7, AGTR2,
RPS14, EPOR, CNN2, SEC16B, TNFSF15, NKIRAS1, GPR157, NCAPH2, PTPRD, UQCC3, RARS2, FARP1, PTP4A2, RAP2B, SLC20A2, DPM1, RHOT1, NHERF1, DNAJB11, CLDN7, B4DF76_HUMAN, TYMS, SLC29A1, NAB2, STK38,
SUPT4H1, PSG1, DPP8, DRC9, NCAPH, SMAD2, PCLO, GALNS, MFAP4, SPTLC3, ESM1, AKR1B1, E7EVK2_HUMAN, PPP1R16A, FAABTP, SAR1B, SLC19A1, AFAP1L2, PSG5, NAGK, ZXDA, CDYL, PGA5, SLC12A9, FNDC3B,
IFRD2, CLN3, ADGRG6, C2orf15, SEMA7A, KMT2C, DDX54, KRT83, TGM1, EIF3K, MORN3, TMEM178A, ENOPH1, NEK2, G2E3, STRIP1, ATG4B, ST3GAL1, LAD1, ENAH, TRMT13, PLAC9, TNFRSF8, CYSLTR2, H3BML4_HUMAN,
EML2, MC5R, COL6A1, EIF2AK2, DYSF, TMEM43, SLC36A1, HAPLN1, ANKRD46, TLE2, LIPG, GM2A, STAT3, RNASE6, IGFBP5, ZNF35, CYB5R2, SENP1, ABHD14B, NOG, RAD54B, FOXB1, FCHO2, WFDC1, CSE1L,
CCDC80, CPAMD8, AK3, DCAF13, MCM10, YTHDF1, MFAP3, LIN7C, TFRC, CSTF3, STRBP, PLAUR, METAP2, NCOA2, SPRYD4, NUCB1, H4C15, TMEM25, SLC6A6, PPARG, RPLP1, PTBP1, STX11, H0YNI0_HUMAN, MXRA5,
SLC15A3, TGOLN2, UXT, AKAP8L, SPATS2L, DHX32, NET1, ZNF3, TXN2, ABTB2, GLMP, MT-CO2, KLF11, CGNL1, ZNF839, AADACL2, MINDY1, XAF1, GRHL2, PDE5A, PSME2, ODF2L, CUX1, STARD7, TM2D3,
PLSCR3, TRIM52, IDH3B, MIB1, TSC2, HNRNPC, MYL12A, IGFBP4, ATP13A3, KIF15, RAD51, BMF, FOXRED1, NFIL3, H4C9, FCGRT, SLC7A1, TMEM117, KCNE5, CD36, PVR, SLC30A2, TAPBPL, MAFK, CLCN2,
TBK1, SFSWAP, ZSWIM8, SIDT2, HTR1B, SCN3A, DEPDC1, URB1, HIF1A, CIAPIN1, MRPL37, UBE2H, GUCA2B, DCLRE1B, CEBPA, MNAT1, MAT2B, TAF10, FPGS, CATSPERB, OSBPL6, COQ7, METTL5, TLR6, ABRAXAS1,
UBR5, INPP5B, PPP2R3B, TXNRD2, ALCAM, KMT5B, RBM23, COL5A2, NCSTN, SLC39A9, CRACR2B, RBPMS, CSF3R, ACOX1, HK1, ABCG2, USP36, IRAG1, BMPER, KANSL2, TCEA1, NANS, SHISA5, PRRG4, CRNKL1,
POMGNT1, GPX3, STX16, GRPEL1, DDB1, HMGCS1, VGLL4, DDB2, IGFBP2, NR1D1, POU4F1, TLR7, EDNRB, CGB5, BMAL2, MID1IP1, TRMT61A, CD109, FHL2, DEPDC1B, FARP2, NRF1, SDR9C7, PCDH12, CHCHD7,
PLCL2, DPP3, LDHA, PPP6R3, ADD2, MT-ND1, SYDE1, TRERF1, PLAC8, ZNF544, DYNLT3, PTPRG, SLC16A5, IPO4, IL2, SLC7A5, MIGA2, DNAJC11, CEP250, AP2M1, EGFR, DHDDS, TEX261, ACADVL, TFCP2L1,
FBN1, NFX1, PTPN1, RPL30, PGAP2, RASSF7, CCN2, NEDD9, XKRX, DAPK1, STAR, CCND1, EIF3B, VPS35, KYAT3, AMPQ_HUMAN, TMC5, HAAO, BCAM, EPRS1, PRSS8, TBC1D23, CCZ1B, SLX1B, SAP30BP,
BBS2, GGT1, STIM1, LOXL2, ADAM9, ANKRD17, COL14A1, OTUD6B, CMTM3, ZNF432, ADAMTS18, NCOA7, PPHLN1, DQX1, DUSP9, GDAP2, APOBR, GHR, GIMAP5, PECR, DACT1, ERLEC1, DSC2, MT-CYB, ZFAT,
NIPA2, LYPLA2, KCNIP2, MAPK14, ACTB, CASP5, PPP1CB, HMGB2, H4C3, FBXO25, NDST1, INTS6, KLHL25, OSMR, ARL2, TMUB1, PRMT7, ENTPD1, RMP64, SBF2, GJA9, HSPBP1, ALAD, MYL6, RAPGEF1,
TNFAIP8, ZNF529, AKTIP, GUCA2A, GABARAPL1, LHX4, FRAT2, C8orf44, GRAMD1C, LRP8, CERT1, DENND5A, ITGBL1, HRH1, OPHN1, POT1, ADGRG1, KRTAP1-5, TMPRSS13, MTAP, MYO9A, CDH1, STAT1, TRA2B, SH3BP4,
ARMH4, MARCHF7, CHAMP1, DUSP12, ECI2, HEBP2, DOP1B, GULP1, MMRN2, ZNF746, ACTG1, SNX17, FLYWCH1, TMED5, KLF7, ZGRF1, KCNJ8, TMEM45B, WTAP, HTR2C, ZNF184, COPS4, DENND1A, TCP11L1, BMP4,
PCDHB11, SLC7A8, RPS4X, CLK3, RPS3A, CCDC184, PLXNA2, ACBD3, HPGDS, RPS6KA3, ELP5, EPX, FBXW5, BTN2A1, GCNT1, SEC23B, KARS1, NCCRP1, AMOT, RPS26, RFC3, ADRB3, S100A11, UPK3B, PCK2,
P2RY11, SLC38A1, SLC35D2, TUFM, MYH9, DNAJC13, ABI3, TRUB2, SLC1A4, NOC2L, CNOT7, ACSL4, EXOC2, MED23, TAOK3, NR3C1, DNMT3L, HAUS8, EFCAB14, C5AR2, H3BMM0_HUMAN, RAB15, TMEM100, ZNF668, SLC39A8,
SIGLEC6, NRDC, RAI14, PAF1, JUNB, HECA, EIF4EBP2, NDUFA10, PRR16, LYPD5, RECQL, DET1, COMMD8, NKD2, GLP1R, ORMDL3, ZNF740, ORC2, BAIAP2L1, GSK3B, C2orf42, BATF2, SLFN5, ACD, NUP58,
KANSL3, TPM1, MCM2, CNOT12, H4C12, STARD3, RPE, CDK7, GLS, SQSTM1, PRRG1, LIPA, SMOX, ACVR1, GPR20, ATF4, FLAD1, DPCD, GJA4, SCIN, LIFR, RBM12, TCEA2, NARF, CTSS,
C11orf68, SCOC, SPINT1, NEK3, EBAG9, TIMP3, CNTRL, SLC22A11, CENPO, STS, AADACL3, RAB13, CRYBG1, IL17RA, LYPD3, ERBB3, FBXO5, SLC25A36, PAQR8, RPL35A, CTCF, AKT2, RAB21, CALCR, HNRNPR,
DENND2D, FAM50A, TAGLN2, SUMF2, TTC8, KIAA0586, ECSCR, TMEM182, CPPED1, PLEC, LPCAT4, STRA13, RSBN1L, QRICH1, RAD18, ATP1A1, SLC25A26, CYBRD1, ERCC3, PRKAG2, ZNF703, FAM162A, IRF6, POGLUT1, MRFAP1L1,
RNF19A, FBL, GALNT11, ZNF85, TRHR, MKNK1, DMAP1, NOSTRIN, GCNT2, DDC, CLP1, FPR3, MXD1, OLR1, SLC13A3, ADAM12, RPS12, USP48, IFI6, SERPINB9, SRPX, AHCY, ST6GAL1, GORASP1, PXN,
LSR, PSG9, SELENOW, CAB39L, ARHGAP17, FECH, COBLL1, SEC61A1, DDX19A, UBE2I, PTGER3, DRAM1, SMAD7, ABCB7, FLNB, MPI, CC2D1B, CHURC1-FNTB, CHST3, ITPRID2, SLC30A5, SLC9A8, ZNF607, SLC7A4, HNRNPH3,
HLA-G, NECTIN3, CALCA, ARHGEF6, SERPINB6, TBC1D19, CLCN7, ATG7, PPRC1, TSPYL2, RBM7, EPN2, FAM171B, SENP5, LSM14A, CALR, DPH7, THSD1, RPS7, KCNJ11, UBP1, PDLIM5, SPRR1B, MEX3D, SENP7,
MPC1, CDK5RAP3, ZNF614, LGALS13, FLVCR2, TGIF2, TDP2, DDX21, DUSP18, MYB, CENPC, BAIAP2, COQ10B, PDF, GSR, UBA3, LIMK2, ZYG11B, MSN, EIF4ENIF1, ATF5, HEY1, PCNA, STOX1, RAF1,
KRT18, SSUH2, SEC13, CTPS2, PLEKHF1, DCTN2, ECI1, FCGR2B, ZNF655, TSLIG2, EDEM3, ERRFI1, LRIG1, SAYSD1, TSPO, CHSY3, PTN, NUDT5, HOOK1, CREG1, FGFR1, TUSC2, DAB2, GSKIP, FGF5,
PPDPF, ALDH3B2, ITCH, VSIG4, CYP7A1, ARF4, ZNF513, TMBIM1, C1D, GHRL, NUDT14, SNRNP40, MAPKAPK5, SCN1B, SKIL, APRG1, KMT2A, DEPP1, RGMB, OSGEP, FMOD, CAND1, NDUFA5, RCAN3, RPTOR,
SLC35B2, ATAD1, DACT2, ODR4, PSMA1, POLD3, PAK2, ZNF26, GPCPD1, PRPF38A, ITSN1, PLPP3, PNISR, GJA5, YWHAZ, SGPP1, TANK, GLIPR2, AP3S1, PPAN, POGK, EHD4, PAMR1, VPS54, MAN2B1,
ABI1, ZNF91, CRAT, BCL6B, GPER1, FMR1, NOTCH4, ZNF430, ITGB3BP, TUT7, TCAF1, BCKDK, STYX, SLC4A9, ASAP2, RPS11, TACC2, MFSD2A, PHLDB1, ACSS1, MANSC1, PCOLCE, ZDBF2, PTK2, AHNAK,
SUSD1, ELOA, AKAP12, TMEM40, DAG1, SOCS4, WNT2, ENO1, EDN3, RPAIN, ATP1A2, ZBTB1, ALPG, ATG5, TBC1D10B, PLEKHH1, HACL2, RPS5, EDC3, ACKR3, EXOC3L2, RPL32, CTBS, PTK7, NOTCH2NLA,
CASKIN2, SUSD6, GRAMD2B, KRT8, SLC35A3, MS4A7, ESRP1, MAPK11, PRKG1, RAB3GAP1, CNOT4, CALCRL, DSTYK, NPS, B4E0Y9_HUMAN, CFLAR, EZR, RBM33, BUB1B, ZNF565, UBA1, CGB8, CHPT1, MYL9, ZFP42,
MACROH2A1, ARPC1B, LSG1, LAS1L, ARID3A, PTGIR, PSG3, PTAFR, PMEL, PSMB3, GAGE2D, PAIP2, EGFLAM, TWIST1, BRWD1, NYNRIN, PRR13, FADD, UNC93B1, PIK3R1, TIMM9, KIF5B, H3-4, SERPINE1, FCGR3B,
SFXN4, PGA3, EMB, EFEMP2, CLIC5, ARID5B, SGCB, ZNF775, GBP4, FUBP3, DMD, IGFBP1, ATP6V0E2, MIDN, CCAR2, NBEAL2, ABCA12, DYNLRB1, MAP2K6, EDARADD, TNFAIP2, UNC45A, GPBAR1, ARHGEF15, CSN2,
USP24, DHRS12, MS4A4A, SAMD4A, TPGS1, ABI2, FZD6, RORA, PHF1, MKRN1, THBS1, PKP3, RAB6A, RNLS, ZKSCAN3, SEMA3F, RAB29, NFKBIZ, TXNRD1, B5MC82_HUMAN, ZBTB6, SAE1, MIS18BP1, ADGRE5, CNBP,
YIF1B, HEMK1, CDKAL1, DEDD, NUDT15, FAU, NAPA, RBX1, TREML2, MYO1A, NPM1, COL4A1, OXSM, ILF3, NIFK, MYCBP, CDCP1, ATRIP, GAPVD1, LMAN1, MCMBP, UBE3C, EXOC7, CXCL9, HTR7,
VWA1, MSANTD4, THUMPD3, CLEC1A, TBC1D3F, NECAB3, SINHCAF, LRIF1, TMEM144, ZNF346, SLC2A4RG, RPN2, TNFSF18, HDAC6, CD63, FBXW7, RBM3, PPP4C, PIP4K2A, KLF4, PHLDA3, ALDH7A1, EPHA1, GCM1, ZSCAN4,
GET4, ZC3H15, CEP72, SCO1, TMEM132A, PDLIM2, P2RX1, SH3GLB1, EPC1, BLOC1S4, ASF1A, PGM1, NMI, DYNC1LI2, COL5A3, CALHM4, SCARB2, STK17A, CREM, JAM2, ERVW-1, XCL1, SLC23A2, NLRX1, LAMTOR3,
MCOLN3, ACP3, RNF214, UBN1, IPO9, AARS1, ZDHHC24, WNT10A, TLL1, FRAS1, CCKBR, AFF2, TRIML1, ZNF71, CMBL, SDCCAG8, NPC1, FUCA1, CCN1, COTL1, COL7A1, UQCC4, UGDH, FEM1B, CALM2,
ANAPC1, CORO2A, UTP4, ARHGEF5, SOCS5, CCN3, GOLPH3L, OGFR, CTBP2, EIF4G1, NEK6, MAGT1, PNO1, LARP4, ROBO1, HSPBAP1, RPRD1A, CCDC22, PLK3, SETD3, FERMT2, TIMM17B, DLAT, RHOBTB1, PARD6B,
PLCB1, EBP, LTV1, GINS4, IGFBP6, TXLNA, PRELID1, SLC44A2, EDNRA, LAMP2, ETS2, ACTL6A, NMNAT1, G3BP1, VPS33B, SLC9A6, DGCR2, PSME3, SUCLA2, HSPA8, PDE12, H4C4, DHRS4, JUP, RPS6KB1,
CYB5R3, MBTPS1, FASTKD2, ERVFRD-1, PUM1, TMEM14B, ZNF76, CBR1, TMEM140, ATP5F1C, MAL, ANTXR1, USB1, NAIF1, EXOSC10, QPRT, PPP4R1, PDE4DIP, LOXL4, MYO9B, ZBTB17, PPP2CA, RBPJ, H2AX, SLC16A4,
CTTN, ARSB, SNX2, ACTR1B, HSPA12B, ANKRD33, POLM, IDH3G, LILRB4, KANK2, PEPD, ZNF585B, ITGB6, HTR1D, TCEAL4, AGFG1, GPR34, NPR1, C4orf46, EPN3, FAM120A, WWTR1, NDUFAF7, CSHL1, VPS53,
PPP2R5C, ARB2A, RNF13, CCNB1IP1, WDR11, APEX1, SULT1A1, ARF3, UNC119B, CIRBP, S100A6, RASA1, SNX18, PIGT, COL6A2, NLE1, H4C2, SUMO1, SIL1, WDR33, HNRNPLL, NEMF, NKAP, P2RY2, LOXL1,
TNS4, APOL2, HBG1, PCSK6, CDC34, LAMTOR2, NIPAL1, PAPPA-AS1, KLHL27, GPR87, IRF1, PGM3, BMPR1A, OTOGL, ARHGEF1, QKI, SERINC3, PDE8A, PTRH2, GPRC5B, MRPL52, DLL4, THTPA, ENO2, TACR1,
CLC, BTN3A2, HMGN4, HYCC1, METTL3, TRIM56, CCDC91, FGD6, UBE2K, SYT8, KRT23, PAK4, KLHL5, PIP4K2C, MYEF2, RPL6, CENPN, PYCR1, ABRAXAS2, SMPDL3A, G3BP2, MCOLN1, ADAMTSL4, LUC7L3, IMP3,
CNN3, ANXA2, H4C1, SIRPB1, MUC15, RNF113A, SULT1A3, SMN2, MPHOSPH10, PLA2R1, ACER3, TRIM16, ZNF625, STK17B, OSBP2, TLR4, GPR31, PHLDA2, GH2, COL6A3, SMAD4, BCL2A1, ELK3, CFDP1, IPO13,
ADPRM, ZBTB21, SDC1, AGAP1, THOP1, SLX1A, NAGA, PELI1, IL10RA, HMGA1, ELSPBP1, SVEP1, LEFTY2, PKP2, RNH1, FRS2, A2M, DLX3, FAXDC2, SLC7A11, ID1, IRAK1, SLC39A3, DIMT1, RSAD1,
TTLL12, ANGPT2, FAM174B, STON1, LEP, LPAR6, MCTP2, COL18A1, CCL11, HDLBP, NXT1, ZNF134, PPM1G, RPS6, HOXB4, MRRF, YTHDF2, NHLRC3, LRRC32, PNPLA8, BCKDHB, AKAP11, TMEM258, NIPAL3, PRRC2C,
CAAP1, ING5, REXO2, GUSB, TRIM34, PLGRKT, MVD, THPO, RNF149, HSD11B2, TRMT61B, CALML4, MYADML2, NID2, MEF2B, AVEN, GALNT10, TGFBR1, TTC1, XRCC6, REV1, RAB11FIP1, HSD17B7, PPP4R3B, CALM3,
RGS2, H4C8, PJA2, DDX28, NDUFA13, SSU72, EOGT, FGD5, VPS26B, ASMTL, AIMP2, UNKL, NDRG3, MTUS1, SNRNP200, MIGA1, RNF138, GLIS1, PLPP7, CHID1, ZCCHC17, SACK1D, C1QL1, DNAH1, EXPH5,
SPRY4, LNPEP, NELFA, RXFP1, KIFC3, CHMP1A, ARPC5L, CMAS, GOLGA4, DNAJA1, ZNF48, MPHOSPH8, TNFRSF11B, GPS1, OXLD1, MYC, PGAP3, NSFL1C, LBH, WNT10B, EIF5A, E2F5, SIRT7, SP7, TMEM88,
MLST8, RPS23, HNRNPM, FRZB, VDR, SCFD1, SLC25A32, WT1, SOCS3, SLC26A11, TRMT1, RNF111, NUCKS1, CSF2RA, MRPL34, SLC9A1, CETN2, GTF3C4, SNAP23, LACTB, SERAC1, SYCP2L, ALDH4A1, AMD1, DISP1,
FRS3, ALG3, EPCAM, MSI2, SPPL2A, RNF144B, CMKLR1, GLUD1, GTF2F2, DST, LDLR, EIF3G, NDE1, EIF2AK1, GFER, CYP11A1, ZNF654, TBXA2R, LAMC2, MMP14, CDK16, PPP1CA, MED13L, PGK1, GSTZ1,
GRPEL2, R3HCC1L, ADHFE1, OPRK1, EIF3D, RUVBL1, NCKIPSD, EMC8, SLURP1, WDR73, PHC2, RPL10, GPAA1, YRDC, UBASH3B, PDXDC1, TRIML2, RPL22, ZNF354C, COG4, CBX3, ANXA4, RNF216, PTPN11, TAF9,
RACGAP1, ATOSB, GNAQ, ZNF350, HNRNPU, MYOF, THOC3, EPC2, TYW1, TWF1, KLF6, HPGD, FBXO3, USP30, ACBD4, ZNF292, FYTTD1, MED4, RHPN2, CRYBA2, DEGS1, LSM5, FOXRED2, ACTN1, MORF4L2,
DIP2C, CASP4, FLT4, MRPL13, JAG1, ADI1, HOXA7, CMTM7, CSH2, DAGLB, NOB1, SDSL, TMEM154, MAFF, EXOSC2, SFN, TNFRSF25, HSPA4, MMADHC, B3GNT3, SLC6A4, PARN, CLEC4M, ECD, TMED7,
CSNK1E, GLTP, PLAGL1, FBLN5, EDN1, TGIF1, UBB, NTRK1, TEK, PRKDC, RPS15A, RPS17, HMGXB3, ZNF213, TMT1A, CST3, PFKP, TMEM168, L3MBTL3, ZNFX1, SLC40A1, FNTA, NUP88, SRSF6, LTK,
ACTN4, PDIA3, YME1L1, COX4I2, MNX1, TAAR1, SMAD6, FLI1, P4HA3, B4GALT7, ING4, KDR, THRB, CCZ1, ARL6IP1, RPS19, TXNDC11, CDC37, MAGED2, IKBKG, RRM1, THSD4, CAPN1, ZSCAN22, H1-0,
YIF1A, COL3A1, GOLPH3, MPP1, SPSB2, IDO1, CYP19A1, RAP2C, UCP2, PTGDR2, ZNF420, COBL, MAF, DHX38, UBE2M, SLC3A2, GCSH, SCARA3, CAPN2, RIC1, NDOR1, LPL, STAG1, MAP3K3, TFPI2,
H1-1, CTTNBP2, HOXB8, LMBRD1, VGF, RBL2, WIPI2, PHLPP2, DLX5, IRX4, ARHGAP12, FCGR3A, HM13, PLEKHA5, PRLR, NOL10, RAB1B, MED6, DNAJA2, PCCA, P2RY13, PTPRC, NEMP1, UCKL1, ZNF770,
RUSF1, PTPRE, DNAJC10, TMBIM4, EDEM2, FIBP, RNF181, TMBIM6, GH1, CSF1, SENP8, C6orf89, SP140, PARP2, UEVLD, TLR8, PHYKPL, SACM1L, BUB3, METTL13, CORO6, SLC52A3, MPV17L2, MUC20, ZNF629,
SWSAP1, CHST2, MEFV, ADAR, NUMB, NECTIN4, DUS3L, DHCR24, HBS1L, RSL1D1, MS4A8, MT-ND2, NOD1, GGTLC2, CGA, ARFGAP3, ALPP, TRIM58, SNRNP48, AHCYL1, RABAC1, VPS39, MED14, LGMN, ALKBH7,
PIGH, GIMAP4, SNRPD1, AJUBA, UCN, CNNM2, PPP4R3A, NUDT21, ATP6V0A2, DNAJB6, PGC, HMOX2, GOLGA3, SRSF3, MYLK, ABHD17C, GOLGA2, SCCPDH, ST3GAL3, SLC52A1, TPP1, L3MBTL2, STARD8, CCAR1, ECHDC2,
SRPX2, ZC3H11A, LIN28A, SLC68A1, AKAP19, STX4, RDH11, CTNS, AGTPBP1, ISM2, CGB3, MRPL42, POGLUT3, PALLD, PDXP, PSPC1, TRMT10B, TRIM25, PLBD1, USP42, KLF10, SELPLG, UBASH3A, KBTBD8, UBA2,
CCDC93, ACOT2, ARMCX2, ATP1B3, VWF, TMEM115, SRSF2, NAPRT, CCDC97, PBLD, IQGAP1, RPL7A, CDCA7, ABR, ZNF22, SPIN2B, LRRC40, MED10, ZNF415, DIO2, SHTN1, GNB4, CPVL, SERPINB13, RBM10,
LGALS14, SLC43A2, BET1, LGR5, XCL2, KAT5, ANXA5, REEP3, STAU1, COL16A1, MAGEL2, KISS1, CFAP410, CBR4, RAB7A, DERL3, ICAM4, NCK2, HS3ST3B1, ATP5F1B, GGT5, MSH6, KDELR2, SRRM2, TMED3,
ITGB1, ESR1, ITLN1, FBXO27, NID1, BAZ2A, SHB, CSH1, ZDHHC16, THEM6, TIMP2, POLR2F, PZP, ENG, RANBP6, RPS4Y1, MAVS, YWHAE, ENOSF1, NOSIP, RNASEL, OVOL1, BRD4, SLC35C1, EPG5,
TMEM139, AGTR1, PARD6G, KCNMA1, ANXA8L1, MUC5B, SNX12, NASP, PI4K2B, EIF4EBP1, TMEM109, SART1, APOL3, CWC22, XXYLT1, DLK1, TGFBR2, UNG, FCRLB, AFF1, NUP133, HOXB9, UPP1, GMPR, RELL2,
SPHK2, ILK, MOSPD1, DHX30, ALAS2, HACE1, NRK, GDI2, LRPPRC, S100P, DNAJB1, INTS5, RNF44, ZYX, TIGD5, NUSAP1, SNX1, GPR82, TMEM41A, CFL1, SMAD3, SEPTIN6, CAPZA1, HERPUD1, C14orf180,
HGSNAT, LRRC8D, TRMU, SFTPD, B3GNT2, UFM1, TACR3, MTERF4, ACTR6, PEX14, GTSE1, SSX2B, MAPK7, WDR55, PNN, RND3, SLC26A2, SCD, COL1A2, RIOK2, SLC7A7, CFD, DNAJC4, COX4I1, ZNF19,
TLR3, PODNL1, HIGD1B, DCD, TMA16, GTF2IRD2, DIDO1, H2AC12, CMKLR2, GNGT1, PLCXD1, GJB1, CHAT, FAM120B, GNB2, CLPP, ACYP1, TTC14, TBC1D4, KIT, HPS5, PSMD1, TOPORS, CRABP2, KCTD14,
RHBDF1, TMEM192, TUFT1, CEP20, TRAPPC3, EIF3C, CYRIA, TECPR1, UBXN1, SACK1H, RPL9, QRSL1, SPTLC1, TMEM33, NCAPG, CTDP1, GFUS, CD69, PGGT1B, ZNF569, FTL, SPOP, CEACAM19, CCSAP, NSUN4,
ELP2, TACO1, FGGY, ZNF549, MYO19, ZNF8, HNRNPAB, ATG10, PLRG1, GMPPB, P2RX2, GUCY1A1, INSL4, DIP2A, EMSY, TMEM74B, SLC38A9, PPIL3, GMPS, WWC1, SCNN1A, SLC8A1, HSD3B1, YY1AP1, PLSCR1,
GBA1, RRM2B, RNPEP, SERPINB8, ARAF, CALHM5, TPST2, CLDN14, VAMP7, TM7SF3, HERC6, ZNF823, RNF135, ACSL3, GAL3ST4, MT-ATP6, PWWP2B, TMEM59, SSBP3, SESN1, PLIN2, CSNK1A1, EPS8, PDCD6IP, CNTN2,
CSGALNACT1, RNF126, HUWE1, S1PR1, METAP1, MAPK6, RNASE11, CYRIB, ABHD13, ECHS1, PPIH, FNTB, SNF8, CLEC3B, INMT, BLVRA, EMC6, VIM, ATIC, ARHGEF3, LEPROTL1, SIRPG, CTSB, SLC39A1, GPRC5C,
VCAM1, GMPR2, NECAP2, PIR, DDX20, RPS10, GYG1, CAMSAP1, KCNJ6, LCP1, TINAGL1, SDC4, NAF1, RHCG, SON, SPINT3, CDH5, RFK, ERI2, USP2, USP4, XBP1, PNCK, MOB1A, TMIGD2,
SPARC, CEBPD, CYFIP1, TDP1, TCF15, RRAD, RPS8, ZNF613, ZNF358, TNFRSF12A, RPS25, OLFML1, POMGNT2, CD34, GJB7, TGFB3, EGFL6, GPX1, VPS16, EWSR1, USP10, ADAM15, DCXR, PPP2R1A, TRIM51,
SLC5A3, IL36B, CEP57, BCO2, MBNL3, JPT1, SYTL5, UBXN2A, CYB5D1, APOL6, GAN, NDRG1, MYADM, LTN1, TBC1D3, TFB2M, SOAT1, PRELID3B, LGALSL, SORBS3, CMTR2, NTHL1, EIF6, AP1S1, CCSER2,
CXXC5, SLC52A2, AP1M2, IFT74, GP1BB, ANAPC4, MCL1, EHHADH, DYNC1H1, C9orf78, NAAA, HTRA4, KCTD21, CDCA3, SSB, GNMT, UBE2J2, ST3GAL5, MRGPRF, IFNA2, FIP1L1, ZNF682, MESD, MADCAM1, SRP54,
GREB1L, AKAP17A, HOXB3, CHRAC1, NGLY1, CDIPT, DNPEP, PIGG, ATG4C, GSTA3, EIF2S2, PSD4, PGM2L1, FAP, MLL4_HUMAN, MNT, ACOT4, CCDC47, GAK, RPS16, CCDC136, PI3, COLEC10, RNF25, TLL2,
FKBP2, WNT5A, SERPINB2, RAD54L2, MGAT2, MSLN, P2RY1, ZNF114, CTSA, RIPOR2, NGDN, ARRDC4, GCGR, RBFA, RAG2, INO80E, AGFG2, MFF, SLC41A2, CDK13, COMT, ACVRL1, KDELR1, CTDSP1, TPBG,
WDR1, NGRN, COX15, GLMN, PAPOLG, ZNF256, MCM5, PSG2, NFE2L3, EVI5L, SLC16A10, AP4S1, ADNP2, KLRD1, HPS1, PPP2R3C, XPO1, EHBP1, FAM220A, RPS15, ZNF500, IL6ST, FNBP1, UBAC2, ZNF160,
SYNJ1, ANKRD9, GALK2, CYREN, FRMD3, LARP6, MMP7, HLCS, UBE2B, OSCP1, FABP5, MFSD8, DTNBP1, FLT1, BNIPL, GIGYF1, FOLR2, PKN1, POLR3B, CARHSP1, GPR183, ITGB8, MASTL, XRCC3, FBXO31,
GNA12, FAM3B, IARS2, FN3KRP, DAAM1, POMP, FBXO33, TCF21, STRADB, IMP4, SRSF1, LAMA2, OBI1, EVA1A, UFSP2, C1QTNF6, CYTH3, TELO2, SH3BP5, CCNB1, UQCRH, SYNE1, EMCN, SSX1, SBNO1,
DBNDD2, ACOXL, H4C14, FGF2, FOLR1, GANC, PAK1, SH2D3C, ZNF765, FOXO3, RNASE1, H3BN98_HUMAN, CORO1B, PFKFB3, RSBN1, MBIP, KCTD3, BMP7, NT5C3A, ABCB9, LRPAP1, EFNB1, RBCK1, NPAT, MUC5AC,
EIF2S1, HNRNPUL1, ST3GAL6, RELL1, AMPD2, COPZ1, ST3GAL4, CYP4V2, GNLY, CES1, INPP5A, SP100, ILRUN, TEAD2, TYMP, BMP1, MNS1, FAH, NT5E, HS3ST5, VPS13A, VIT, CCNL2, NRSN2, COL4A2,
SMOC2, CEP85, IL1R1, TP63, NOTUM, PIK3R2, ACVR1B, SOX13, ADA, TLCD1, OXGR1, POLR2J2, GAPDH, CEP290, PRKAR2A, CHFR, RALBP1, ZNF84, SUPT6H, ARL8B, KDF1, XPOT, IGF1R, AMOTL2, RNF146,
HK2, TGM2, TXLNG, RBM5, ERMARD, ZMYM4, NOS3, CCND2, SPINT2, GAR1, THOC2, THOC5, PSAT1, PI4KA, IGDCC3, MID1, TDRD3, ENSA, H0YGG7_HUMAN, MME, GFM1, DIO3, GXYLT1, DCPS, GLB1,
ALG6, GCK, UBR1, USP21, PAPPA, H4C6, TFDP2, PCCB, TPT1, SOD1, TMEM128, RAB1A, COL23A1, SP140L, KHNYN, MUM1, ACOT7, B4GALT1, RGS19, PUM2, POLL, ALS2CL, CCNB3, ARHGAP26, ARL5A,
SUCLG2, EIF4A3, EMC4, TNFRSF21, WWOX, PLS3, BRCC3, FGF3, ACOT9, HERPUD2, AK2, ATP6V0A1, STEAP3, LMNB1, SNX4, PERP, ARL8A, SNRPG, PRSS36, ATP4A, PCID2, NAV2, WASHC4, UBE2D2, CYB561A3,
TOLLIP, ZDHHC18, CLDN6, SNX14, CAMTA2, LRP1, SRSF7, FYN, TPCN1, POLR2H, NOL11, CHCHD1, CREB5, MMP15, YBX3, SERBP1, PRKD1, ST6GALNAC3, WIPF2, KCNN4, RNF17, SLC19A2, SERPINA1, CEP128, TMEM177,
WBP11, COPS6, GIMAP6, MSTO1, SULT1A4, ZRANB1, MT-ND5, RPL14, SLC25A24, GALNT18, NCAPD3, CLN5, PTRH1, HPS3, RIPK1, GPD1L, PRSS23, LIMA1, PYGL, GUCY2C, FTSJ3, EIF1AX, JHY, CRK, RPS27A,
WBP2, CWF19L1, MT-ATP8, KIF1B, BCAT2, KIR2DL3, PEX19, OGFOD3, ANTXR2, ACP2, SLC1A1, ARFRP1, SNX13, CYP4F12, TAOK1, ANO6, CYP1A1, SIRPA, C14orf93, CBX5, CDS1, PLPBP, STRAP, SORBS1, RFT1,
SULT2B1, FASTKD3, COQ8B, ODAPH, WNT16, TRIM2, BRAF, TMEM14C, IMPDH2, TEX22, MKLN1, CA5A, SEC31A, PABPC4, TSG101, CSTB, CDC5L, B3GAT3, AIF1L, SLC27A1, MMP26, BLOC1S6, TWF2, CPM, CKAP4,
MLF2, MYLIP, HS6ST2, PGA4, DNAJA3, TSKU, PLAT, PTGER2, SRSF10, SH2D3A, HOXB6, PFN1, EME1, TNIK, PFKFB4, D2HGDH, MRPL28, VASN, TTC3, PCSK2, RHOD, PSG11, CSTF2T, CISH, BABAM1,
MSC, FMO5, CEP135, GSTO1, BSPRY, GATA2, WWP2, AOC3, ABHD2, HIC2, COLEC12, LNX1, POGZ, MYBBP1A, LAMA5, PKN2, KCNK5, SPG7, APOL5, CDK2, PAX4, TINF2, CYP4B1, ABCF3, DLX4,
PGF, HECTD4, GRHL1, GRB2, PLOD1, EFL1, SLC11A2, RNF31, H4C5, FGF22, SUMF1, NCBP1, RBM22, UBC, ANGPTL4, ZNF395, UBE2W, EMC1, DPP4, HNRNPD, IER3, CCND3, CHST1, ATRAID, COX7A2L,
RBFOX2, MEN1, GPR137, CSRP1, ITGB3, ADAM10, UXS1, BZW2, SSR4, SUDS3, SGCD, DDX18, CLOCK, MTG1, CDC23, KLC3, AUNIP, ZNF444, ESRRG, RPS13, KANK4, POF1B, AGPAT5, MEF2A, POU1F1,
ADRB1, ZNF551, TMEM86B, NR1H3, CAT, SEPHS1, SLC17A5, SEMA4A, UNC50, MAGEA11, BRMS1, TSEN2, MBD5, PTGS2, RPS3, PLTP, MYCL, HMG20B, ABCB8, CSRP2, LIG1, PSMB2, DUSP5, PHF10, ZSCAN23,
KLHDC2, TNFSF13B, SLC19A3, AURKC, S1PR3, OSBP, NOP9, CDK11B, WNT4, PPM1F, CRTAP, SYNJ2BP, UBA52, FOXN2, ZBTB18, ITGA5, EFHD1, MR1, HYAL2, HYPK, ARF1, TPM4, DNAJB14, SLC31A2, CCNE1,
SH3BGRL2, APOL1, FGF8, UBE2N, RPS29, MOCS1, CSNK1D, WDR70, PDE6D, SYNM, HBG2, PCGF2, ZNF7, ZXDC, USP46, PMM2, POLR1E, LRRC8E, KRT19, CBR3, CREBZF, LCMT1, MECP2, ACP5, MDH1,
COPS7A, SCNN1G, SLC49A4, EPHX2, MRC1, TLR9, ATP6V1D, ZBTB41, YAP1, SLC27A2, MASP1, ZNF235, POU2F3, ZC3H7A, F5, CHD7, CXCR2, ENKD1, NLRP4, MINDY3, ARPP19, CEBPG, PUS3, NES, USP25,
CDC14A, GATA3, CRH, CDKN1C, PRMT6, C6orf120, USP14, FOXO1, FBLIM1, DYRK2, COL4A5, CAPN6, FEM1A, SCAMP3, MIA, MT-ND4L, Q86TU3_HUMAN, SASH1, GTF3C3, DOCK1, ELOB, CNPY4, TRPC6, KRT7, ADCY4,
DDX41, CMA1, DDHD2, ASNSD1, INSIG1, ADRA1D, ALG13, PLK1, VWA2, SMN1, CNKSR1, CALM1, EEF1G, H4C16, CSF1R, UQCRC1, PPID, NHP2, IGBP1, ARL4A, COPG1, PAXBP1, NHERF2, APOL4, UTP15,
CEP63, SDR39U1, ACP1, MT-ND6, FKBP1A, USP15, TXNDC17, AMFR, PTPRB, PSMD10, GAA, NR1H2, NUP214, PITX1, WDR75, LUM, FAR2, RPS21, SLC12A6, ENTPD6, MAOA, AOC1, CNN1, STT3B, FAM20A,
ARHGAP45, TGFBR3, ZNF117, TRIM11, NMRK1, ADCK1, CDC14B, AGO1, TLE5, VGLL1, CFL2, RHOT2, LGALS1, VPS8, DEPDC5, RPS20, AUTS2, TES, CTNNB1, AFF4, SYNCRIP, CFAP298, HTRA1, FGFR2, PDIA6,
MLH1, ZNF205, TAF6, PITRM1, SPP1, APH1B, PRPF40A, TNFRSF1A, ZNF83, PHACTR2, SKP2, ARMC1, COMMD10, EPS8L2, FSTL3, SREBF1, ADSS1, SP6, ADGRE1, ASCC1, MGMT, TSPAN14, DPP9, ARHGEF39, HS2ST1,
ORC4, TM2D2, PRPH, ACAP2, UBE2Q2, CAPN15, HNRNPDL, PLOD2, HSP90AA1, ZC3H14, NDUFAF1, TMEM11, DDX31, RARB, IFFO1, KRTAP26-1, GALNT7, DEFB4A, OVOL2, FCN3, ZNF581, SLC5A6, DNASE1, MAEL, RANBP10,
SOX10, HNRNPF, SNX27, TMEM87A, MTO1, ZDHHC13, RPS24, ZNF559, ACE, ELOVL6, MT-CO1, LARP1, LAMC3, PAPOLA, NOA1, PRXL2A, TIMM13, CXCR1, SLC35E3, TFG, KIAA0319L, TRIM6, ENDOU, LRRC1, H4C11,
ZNF530, FUCA2, ANGPTL1, PNMT, PARD3, ATAD3B, RBBP8NL, HOXB2, BRAT1, GBP1, RCN2, SELE, MOS, SLC25A5, PAIP1, IL37, ME2, POLR2J3, SCARF1, FBXO34, CHTOP, ATG16L1, SLC29A3, SHCBP1, MMP16,
TOR2A, ARL1, CD209, CAMKK2, KAT14, RNF20, CPNE2, MTX1

Term: placenta
The vascular organ in mammals except monotremes and marsupials that unites the fetus to the maternal uterus and mediates its metabolic exchanges through a more or less intimate association of uterine mucosal with chorionic and usually allantoic tissues; also: an analogous organ in another animal.
Identifier: BTO:0001078
Parent terms: is a internal female genital organ; part of fetus
Child terms with annotated genes: umbilical cord (92)
